Organism: Homo sapiens
Source: Probes & Drugs

Targets (4):
- SMARCA4 (SWI/SNF related BAF chromatin remodeling complex subunit ATPase 4): biochemical pActivity 8.22; cellular pActivity 9.0
- SMARCA2 (SWI/SNF related BAF chromatin remodeling complex subunit ATPase 2): biochemical pActivity 8.3; cellular pActivity 8.3
- CYP2C9 (cytochrome P450 family 2 subfamily C member 9): biochemical pActivity 4.97
- CYP3A4 (cytochrome P450 family 3 subfamily A member 4): biochemical pActivity 4.64

Compound: Camibirstat
